Guide to Pharmacology Chemical Ligands of Receptors
Organism: Homo sapiens
Source: Harmonizome
Chemical ligand-receptor interactions curated by experts

## L-lysine
An L-alpha-amino acid; the L-isomer of lysine. (Chemical Entities of Biological Interest Ontology, CHEBI_18019)
Genes: GPRC6A

## lumiracoxib
An amino acid that is phenylacetic acid which is substituted at position 2 by the nitrogen of 2-chloro-6-fluoroaniline and at position 5 by a methyl group. A highly selective cyclooxygenase 2 inhibitor, it was briefly used for the treatment of osteoarthritis, but was withdrawn due to concersns of hepatotoxicity. (Chemical Entities of Biological Interest Ontology, CHEBI_73044)
Genes: PTGS2

## tacrolimus
Genes: FKBP1A

## lurasidone
Genes: ADRA2A, ADRA2C, DRD2, HTR1A, HTR2A, HTR7

## S9947
A biphenyl that has formula C29H27N3O3. (Chemical Entities of Biological Interest Ontology, CHEBI_34965)
Genes: KCNA5

## lintitript
Genes: CCKAR

## calcitonin (salmon recombinant)
Genes: CALCR

## BIM 23050
Genes: SSTR1, SSTR3, SSTR5

## ONO-AE3-240
Genes: PTGER3, PTGER4

## MRS2698
Genes: P2RY2

## aclidinium
Genes: CHRM1, CHRM2, CHRM3

## rosuvastatin
Genes: HMGCR

## (±)YM796
Genes: CHRM1

## bepridil
Genes: KCNQ4, KCNT1

## methyl isocyanate
Methane modified by a single isocyanato substituent. (Chemical Entities of Biological Interest Ontology, CHEBI_59059)
Genes: TRPA1

## CP55 667
Genes: GPR55

## diamide 7
Genes: FPR1

## analog 3
Genes: SSTR2

## sapropterin
Genes: PAH

## SCH 50911
Genes: GABBR1

## (S)-3-hydroxy-3-methylglutaryl-CoA
An acyl-CoA oxoanion that results from the removal of all five protons from the phosphate and carboxylic acid groups of (3S)-3-hydroxy-3-methylglutaryl-CoA. (Chemical Entities of Biological Interest Ontology, CHEBI_43074)
Genes: HMGCS1

## GSK-264220A
Genes: LIPG

## dalteparin
Genes: SERPINC1

## EP 157
Genes: PTGIR

## losartan
A biphenylyltetrazole where a 1,1'-biphenyl group is attached at the 5-position and has an additional trisubstituted imidazol-1-ylmethyl group at the 4'-position (Chemical Entities of Biological Interest Ontology, CHEBI_6541)
Genes: AGTR1

## ethopropazine
Genes: CHRM1, CHRM2

## oleoyl-CoA
An unsaturated fatty acyl-CoA that results from the formal condensation of the thiol group of coenzyme A with the carboxy group of oleic acid. (Chemical Entities of Biological Interest Ontology, CHEBI_15534)
Genes: KCNJ2

## NPY-(2-36)
Genes: NPY1R, NPY2R, NPY4R, NPY5R

## furosemide
A chlorobenzoic acid that is 4-chlorobenzoic acid substituted by a (furan-2-ylmethyl)amino and a sulfamoyl group at position 2 and 5 respectively. It is a diuretic used in the treatment of congestive heart failure. (Chemical Entities of Biological Interest Ontology, CHEBI_47426)
Genes: GPR35, SLC12A1, SLC12A2

## [Bz-Phe6]U-II (human)
Genes: UTS2R

